microRNA: hsa-miR-204-5p
Species: Homo sapiens
Database: DIANA-TarBase v9

Targets supported by CLASH (2):
- BEX2 (brain expressed X-linked 2)
- ST3GAL1 (ST3 beta-galactoside alpha-2,3-sialyltransferase 1)

Targets supported by HITS-CLIP (668):
A1CF AAAS ABCF1 ABCG1 ABI2 ACAD9 ACOT13 ACSL3 ACTN2 ADAM17 ADAMTS9 ADCY3 ADGRL2 ADRM1 ADSS2 AEBP2 AFTPH AK5 AMD1 AMER2 ANK2 ANKRD11 ANKRD12 ANKRD17 ANKRD33B
ANKRD34C ANP32E AP3D1 APH1A ARF6 ARFGAP3 ARHGAP26 ARL3 ARL6IP1 ARL8A ARPC5L ARRDC3 ARRDC4 ARX ASH1L ATF2 ATP5PF ATP6AP2 ATP6V1B2 ATP9A ATRNL1 AUP1 B3GAT1 BACH2 BAZ1A
BCAS3 BCL2L13 BCL9 BDNF BHLHE22 BIN2 BIVM BIVM-ERCC5 BLOC1S5 BLOC1S5-TXNDC5 BPGM BPNT2 BPTF BTBD7 C1orf21 CACNA1C CADM4 CALD1 CAMK1D CAMLG CANT1 CAPRIN1 CBL CBLN2 CBX6
CCDC117 CCDC91 CCND2 CCPG1 CDKL2 CDS1 CDS2 CDV3 CDYL CELSR2 CELSR3 CEP250 CEP295 CFAP20 CHD2 CHD3 CHL1 CHMP3 CIPC CKB CLCN4 CLINT1 CLIP2 CLSTN3 CMTM4
CNN3 CNOT4 CNST CNTN1 CNTNAP2 CNTNAP4 COL12A1 COL3A1 COL4A1 COL4A2 COL4A3 COL6A1 COPB2 COX5B CPT1C CRAMP1 CREBBP CRKL CSMD3 CSPG5 CTNND1 CTTNBP2 CXCR4 DAB2 DACH1
DAG1 DAGLB DAPK1 DBN1 DBNL DCTN6 DDHD1 DDX18 DDX5 DDX6 DEK DENND4A DGKE DGKI DHRS11 DICER1 DIP2A DIP2B DLG2 DNAJB5 DNAJC1 DNAJC8 DNAL1 DNM3 DNTTIP2
DOCK6 DPP6 DPP8 DPYSL5 DSP DYNC1H1 DYNC2H1 DYRK2 ECPAS EEF1E1-BLOC1S5 EEF2 EFNB3 EIF2AK4 EIF2S3 EIF4B ELF2 ELMOD1 EML5 ENSG00000255330 ENSG00000258539 ENSG00000258790 ENSG00000260914 ENSG00000272772 ENSG00000272916 ENSG00000283321
ENSG00000285708 ENSG00000285901 ENSG00000285953 ENSG00000287694 ENSG00000289027 ENSG00000289503 ENSG00000289517 ENSG00000289720 EPB41L3 EPRS1 ERC2 ERG ERMN ERMP1 ETV3 EWSR1 EXOC1 EXOC2 EXOC6B EXT1 FAAH FAF2 FAHD1 FAM117B FAM120A
FAM13B FAM168B FAM171A1 FAM193A FAM217B FAM76A FARS2 FAT1 FAT3 FAT4 FBXO9 FBXW11 FEM1C FEZ1 FHL1 FIS1 FKBP1B FLI1 FLNB FLRT2 FMNL2 FNDC3A FOXP1 FRAS1 FRMD6
FRY FSD1L FUBP3 FXR2 GABRG1 GAP43 GBF1 GBP3 GCC2 GEN1 GJA1 GJA5 GNAI2 GNG11 GNPTAB GOLGA2 GPT2 GPX3 GRAMD1A GRIA2 GRIA3 GRIN2B GRSF1 GSK3B GTF2F2
GUCY1A1 HACD3 HAPSTR1 HECTD1 HECTD4 HK2 HMCES HMGA1 HMGN3 HMGXB3 HNRNPC HNRNPDL HNRNPUL1 HNRNPUL2 HNRNPUL2-BSCL2 HS3ST5 HS6ST3 HSD17B8 HSF4 HTATSF1 IAH1 IARS1 IARS2 IDH1 IL6ST
ING4 INO80 INPP5D INSIG2 ISCU KCNJ6 KCTD16 KCTD20 KHDRBS3 KHNYN KIAA0930 KIF11 KIF1B KIF3A KIF3B KIZ KLC2 KMT2A KMT2C KPNA6 KPNB1 KXD1 LARP4B LARS1 LEPROTL1
LGR4 LHX2 LMBRD1 LMBRD2 LMO4 LOC127898563 LRFN5 LRP12 LRP1B LRP8 LRRC40 LRRC47 LTBP1 LZTS1 MACROD2 MAGI1 MAGI2 MAN1A2 MAP2 MAP2K4 MAP3K5 MAP4K4 MAPK6 MAPRE1 MARK1
MAST1 MAT2B MATR3 MB21D2 MBP MBTPS1 MCM3AP MCTP1 MDH2 MED12L MEGF10 MEIS2 MET MFAP3L MICAL2 MICU1 MICU2 MINDY3 MLLT10 MMGT1 MOSPD2 MPHOSPH6 MPHOSPH9 MPZL1 MRPL14
MRPL9 MSL1 MTCL3 MYH11 MYO10 NAA25 NAMPT NBEA NCAM1 NCBP3 NCK2 NCKAP1 NCOA6 NCOA7 NDRG1 NDST2 NDUFB10 NECAP1 NEDD4L NELFCD NELL2 NEXMIF NFIX NFKBIZ NIPSNAP1
NKAPD1 NKIRAS1 NLGN1 NMT1 NONO NOTCH2 NOVA1 NRCAM NRIP1 NRN1 NSD1 NSD3 NSF NSG1 NSG2 NSUN2 NT5DC1 NTN1 NUDCD3 NUDT2 NUMA1 NUP205 NXF1 OAZ2 OPALIN
OPTN OSBPL9 OTUD7B OXCT1 OXR1 P4HB PABPC4 PAF1 PAFAH1B1 PALM2AKAP2 PARN PARP12 PARVA PCDH8 PCLO PCNP PCSK2 PDCD4 PDCD6IP PDE4D PDHX PDIK1L PDZD8 PELO PEX5
PFDN6 PGK1 PGM2 PHF1 PHF12 PHF20 PHGDH PHRF1 PIAS1 PIGK PIK3C3 PIP4K2B PITHD1 PKM PKP4 PLAA PLCL1 PLD1 PLEKHA5 PLK2 PLP2 PLXDC2 PNMA2 PNMA8A POLR3A
POLR3K PPM1E PPP1R17 PPP2R2C PPP6C PRDM2 PRKCA PRKCE PRMT5 PRPF6 PRR12 PSMA6 PSMB3 PSME1 PTDSS1 PTGES3 PTPRJ PURA PURB PWWP3B PXK R3HDM1 RAB10 RAB2A RAB30
RAB3GAP1 RALBP1 RANBP3L RASGRF1 RBFA RBFOX2 RBM15B RBM5 RDH11 REEP1 RELN REPS1 RHOBTB3 RHOT1 RICTOR RIMS2 RIOK3 RNF103 RNF139 RNF145 RNF182 RNF19B RNF216 RO60 ROR1
RPL35A RPL7L1 RPS6KC1 RPS8 RREB1 RTF1 RUSC2 SALL1 SAP18 SCAPER SCML2 SCN3A SCNM1 SCP2 SCYL2 SEC14L1 SEC16A SEC23A SEC24D SEPT5-GP1BB SEPTIN5 SERPINB6 SERPINB9 SETBP1 SETD5
SEZ6L2 SF3B1 SGIP1 SH3GL2 SH3GLB1 SHC1 SHISA9 SIK3 SIPA1L1 SKP1 SLC12A6 SLC23A2 SLC26A2 SLC35G2 SLC41A2 SLC46A3 SLC6A9 SLITRK4 SMAD1 SMARCA2 SMCHD1 SMG7 SMIM13 SMOC1 SMS
SNAPC3 SNCB SNRNP25 SNRPD1 SNX2 SOCS6 SOCS7 SOX11 SPARC SPCS3 SPEG SPEN SPOCK3 SPRYD3 SPTAN1 SPTBN1 SRGAP3 SRP68 SRSF4 SS18L1 ST7 STARD7 STEAP3 STIP1 STK25
STMN2 STT3A STXBP3 SUPT6H SYN1 SYNE1 SYNJ1 SYT11 TAGLN TBL1XR1 TCEAL1 TCEAL7 TEF TEK TET2 THBS1 THBS2 THOP1 TIGAR TIMP3 TLN2 TM9SF4 TMBIM1 TMC7 TMED10
TMEM127 TMEM138 TMEM33 TMTC1 TMX2-CTNND1 TNKS TNKS2 TNPO3 TNRC6B TOMM70 TP53BP1 TPPP3 TPT1 TRAPPC13 TRIB1 TRIM27 TRIO TRMT6 TSHZ1 TSLIG3A TSPYL2 TTC1 TTC28 TTC3 TTN
UACA UBAP2 UBE2K UBE3B UBFD1 UBR7 UFD1 UNC45A UNC5D UPF1 UROS USP24 USP54 USPL1 VEZT VPS13A VPS4A WAC WDR17 WDR48 WDR7 WIPF2 XPA YEATS2 YPEL5
YTHDF1 YWHAZ YY1 ZBTB37 ZC3H13 ZCCHC14 ZCCHC24 ZCCHC9 ZMYND8 ZNF154 ZNF234 ZNF282 ZNF384 ZNF608 ZNF609 ZNF804B ZNF827 ZSWIM3

Targets supported by HITS-CLIP, Luciferase Reporter Assay, Microarrays, Western Blot, qPCR (1):
- BCL2 (BCL2 apoptosis regulator)

Targets supported by HITS-CLIP, Luciferase Reporter Assay, Microarrays, qPCR (1):
- EDEM1 (ER degradation enhancing alpha-mannosidase like protein 1)

Targets supported by HITS-CLIP, Luciferase Reporter Assay, Western Blot (1):
MEIS1

Targets supported by HITS-CLIP, Microarrays, RNA-Seq, qPCR (1):
- ATP2B1 (ATPase plasma membrane Ca2+ transporting 1)

Targets supported by HITS-CLIP, Microarrays, qPCR (4):
- AKAP1 (A-kinase anchoring protein 1)
- MAPRE2 (microtubule associated protein RP/EB family member 2)
- CDH2 (cadherin 2)
- COL5A3 (collagen type V alpha 3 chain)

Targets supported by HITS-CLIP, PAR-CLIP (15):
ANKRD50, EEF1AKMT2, EMP1, FRS2, HERPUD1, HMGA2, NR3C1, PTPRF, SCN2A, SMARCD1, SMCO4, TAF15, VLDLR, VPS13D, ZNF367

Targets supported by HITS-CLIP, PAR-CLIP, RNA-Seq (2):
NUFIP2, ZFX

Targets supported by HITS-CLIP, PAR-CLIP, qCLASH (1):
- CHP1 (calcineurin like EF-hand protein 1)

Targets supported by HITS-CLIP, RNA-Seq (63):
MYBL1, MYO9A, ATL2, SNX13, HYCC2, ZFC3H1, BMPR2, PRPF40A, PHF3, REV3L, PUM2, ARAP2, EIF4A2, XPO1, TPR, CNOT7, TGFBR1, RPS6KB1, GPBP1, KITLG, RBM6, PTEN, PNN, SIRT1, KRIT1,
CCNC, SMARCA5, CNOT6L, ZC3H7A, PLCB4, IPO7, FAM199X, RBBP6, HNRNPH2, ZMYM2, ITSN2, LNPEP, SETD2, YTHDC1, TAX1BP1, ROCK2, WAPL, KLF9, RC3H2, CKAP5, ACVR2A, TAOK1, ZNF292, DDX3X, KRCC1,
PDS5B, ZNF654, COPS2, BLM, TMEM161B, MBNL1, CHORDC1, PKN2, PPP3CA, MEF2A, UPF2, CSDE1, ZNF451

Targets supported by HITS-CLIP, RNA-Seq, qCLASH (1):
- KIF5B (kinesin family member 5B)

Targets supported by Luciferase Reporter Assay (2):
- FOXC1 (forkhead box C1)
- SNAI2 (snail family transcriptional repressor 2)

Targets supported by Luciferase Reporter Assay, Microarrays, PAR-CLIP, qPCR (1):
TGFBR2

Targets supported by Luciferase Reporter Assay, Microarrays, RNA-Seq, qPCR (1):
AP1S2

Targets supported by Luciferase Reporter Assay, Microarrays, Western Blot, qPCR (5):
- BCL2L2 (BCL2 like 2)
- BIRC2 (baculoviral IAP repeat containing 2)
- EZR (ezrin)
- M6PR (mannose-6-phosphate receptor, cation dependent)
- SERP1 (stress associated endoplasmic reticulum protein 1)

Targets supported by Luciferase Reporter Assay, Microarrays, qPCR (5):
- FZD1 (frizzled class receptor 1)
- IL11 (interleukin 11)
- RAB22A (RAB22A, member RAS oncogene family)
- RAB40B (RAB40B, member RAS oncogene family)
- TCF4 (transcription factor 4)

Targets supported by Luciferase Reporter Assay, Western Blot, qPCR (1):
NTRK2

Targets supported by Microarrays (1):
IL1RAP

Targets supported by Microarrays, qPCR (14):
- HAS2 (hyaluronan synthase 2)
- AP1S1 (adaptor related protein complex 1 subunit sigma 1)
- SERINC3 (serine incorporator 3)
- FARP1 (FERM, ARH/RhoGEF and pleckstrin domain protein 1)
- CXCL3 (C-X-C motif chemokine ligand 3)
- ARHGAP29 (Rho GTPase activating protein 29)
- IL1B (interleukin 1 beta)
- PLAT (plasminogen activator, tissue type)
- JARID2 (jumonji and AT-rich interaction domain containing 2)
- PLAUR (plasminogen activator, urokinase receptor)
- SERPINE1 (serpin family E member 1)
- ITGB3 (integrin subunit beta 3)
- MYOC (myocilin)
- TCF12 (transcription factor 12)

Targets supported by PAR-CLIP (69):
- AKT3 (AKT serine/threonine kinase 3)
- ATP5F1B (ATP synthase F1 subunit beta)
- BMAL2 (basic helix-loop-helix ARNT like 2)
- BUB3 (BUB3 mitotic checkpoint protein)
- CASC3 (CASC3 exon junction complex subunit)
- CBX5 (chromobox 5)
- CCNI (cyclin I)
- CD4 (CD4 molecule)
- CDK1 (cyclin dependent kinase 1)
- CEP20 (centrosomal protein 20)
- CMPK1 (cytidine/uridine monophosphate kinase 1)
- COL7A1 (collagen type VII alpha 1 chain)
- CPSF7 (cleavage and polyadenylation specific factor 7)
- CSTF2T (cleavage stimulation factor subunit 2 tau variant)
- DDB1 (damage specific DNA binding protein 1)
- DNAH17 (dynein axonemal heavy chain 17)
- DNAJB1 (DnaJ heat shock protein family (Hsp40) member B1)
- DNAJB4 (DnaJ heat shock protein family (Hsp40) member B4)
- EIF1 (eukaryotic translation initiation factor 1)
- FBXO7 (F-box protein 7)
- FBXW7 (F-box and WD repeat domain containing 7)
- FOXP2 (forkhead box P2)
- GMCL1 (germ cell-less 1, spermatogenesis associated)
- GRIPAP1 (GRIP1 associated protein 1)
- H6PD (hexose-6-phosphate dehydrogenase/glucose 1-dehydrogenase)
- HIBADH (3-hydroxyisobutyrate dehydrogenase)
- ILF2 (interleukin enhancer binding factor 2)
- KDM2A (lysine demethylase 2A)
- KLHL15 (kelch like family member 15)
- LYRM2 (LYR motif containing 2)
- MIER3 (MIER family member 3)
- MPLKIP (M-phase specific PLK1 interacting protein)
- MRPS15 (mitochondrial ribosomal protein S15)
- NR1H4 (nuclear receptor subfamily 1 group H member 4)
- NR2F2 (nuclear receptor subfamily 2 group F member 2)
- PABIR2 (PABIR family member 2)
- PABPC1 (poly(A) binding protein cytoplasmic 1)
- PABPN1 (poly(A) binding protein nuclear 1)
- PEG10 (paternally expressed 10)
- PHF6 (PHD finger protein 6)
- PIK3R1 (phosphoinositide-3-kinase regulatory subunit 1)
- POLR1F (RNA polymerase I subunit F)
- PPP2R2A (protein phosphatase 2 regulatory subunit Balpha)
- RAB11FIP2 (RAB11 family interacting protein 2)
- RACGAP1 (Rac GTPase activating protein 1)
- RAD23B (RAD23 nucleotide excision repair protein B)
- RBBP5 (RB binding protein 5, histone lysine methyltransferase complex subunit)
- RPS6KA5 (ribosomal protein S6 kinase A5)
- SESN3 (sestrin 3)
- SMG1 (SMG1 nonsense mediated mRNA decay associated PI3K related kinase)
- SNRK (SNF related kinase)
- SRRM2 (serine/arginine repetitive matrix 2)
- SRSF1 (serine and arginine rich splicing factor 1)
- STK35 (serine/threonine kinase 35)
- STMN1 (stathmin 1)
- SUFU (SUFU negative regulator of hedgehog signaling)
- TCERG1 (transcription elongation regulator 1)
- TCP1 (t-complex 1)
- TEAD1 (TEA domain transcription factor 1)
- TRMT10C (tRNA methyltransferase 10C, mitochondrial RNase P subunit)
- TXLNA (taxilin alpha)
- UQCC6 (ubiquinol-cytochrome c reductase complex assembly factor 6)
- VCF1 (VCP nuclear cofactor family member 1)
- VGLL4 (vestigial like family member 4)
- WLS (Wnt ligand secretion mediator)
- ZBTB21 (zinc finger and BTB domain containing 21)
- ZFHX3 (zinc finger homeobox 3)
- ZNF217 (zinc finger protein 217)
- ZNF92 (zinc finger protein 92)

Targets supported by PAR-CLIP, RNA-Seq (5):
JAK2, RANBP2, TMED5, QKI, MED13

Targets supported by RNA-Seq (395):
ABCB7, ABCE1, ABI1, ACBD5, ACSL4, ADAMTS6, AFF4, ANAPC10, ANKHD1, AP5M1, APC, APPL1, ARFGEF1, ARGLU1, ARHGAP5, ARID4A, ARID4B, ARL6IP6, ASCC3, ATAD1, ATAD2, ATAD2B, ATP11B, ATP11C, ATP13A3,
ATR, ATRX, BBX, BCLAF1, BLTP1, BMI1, BRCC3, BRD10, BRWD3, C1GALT1C1, CAB39, CACYBP, CAPN7, CAPZA2, CARNMT1, CBX1, CCAR1, CCDC47, CCDC88A, CCNE2, CCNL1, CCNT2, CDC27, CEP170, CEP350,
CHD1, CHD9, CHMP1B, CHUK, CIRSR, CLCN3, CLK1, CLK4, CLOCK, CNEP1R1, CPEB4, CREB1, CRK, CSGALNACT2, CSTF3, CTDSPL2, CUL1, CUL3, CUL4B, CUL5, DCUN1D1, DDX3Y, DDX46, DDX50, DEPDC1,
DHX36, DLD, DMTF1, DMXL1, DNAJA1, DNAJC3, DNM1L, DR1, DUSP1, EDEM3, EEA1, EFCAB7, EIF2S2, EIF3A, EIF5B, ELL2, EMSY, ENY2, EPC2, ERBIN, ESCO1, ESF1, EXOC5, FAM135A, FAM76B,
FAM8A1, FAR1, FBXL3, FBXO30, FBXO8, FCHO2, FKBP3, FMR1, FNBP1L, FNBP4, FNIP1, FOSB, FUBP1, FXR1, G2E3, GGNBP2, GK, GLS, GNAI3, GOLM2, HBP1, HDIP1, HECA, HECTD2, HIF1A,
HIPK3, HMGB2, HNRNPH1, HNRNPR, HSPE1-MOB4, IGIP, IKZF5, INTS6, INTS6L, INTS8, IREB2, JMJD1C, JUN, KBTBD8, KDM5A, KDM6A, KDM7A, KLF6, KLHL24, KLHL28, KLHL7, KLHL9, KMT2E, KPNA3, KTN1,
LARP4, LCORL, LIN54, LIN7C, LUC7L2, LUC7L3, MAP3K2, MAP4K3, MARCHF7, MBNL2, MBTD1, MBTPS2, MCTS1, MED21, MEX3C, MGA, MICU3, MID2, MIER1, MIPOL1, MIX23, MKLN1, MLLT3, MOB4, MPHOSPH10,
MSANTD2, MTF2, MYNN, MYSM1, NAA15, NAA16, NAE1, NCK1, NEK1, NEMF, NFIB, NIPBL, NKAP, NKTR, NOP58, NPM1, NR1D2, NR4A2, NR6A1, NUDCD1, OGA, PAIP2, PALS1, PANK3, PAPOLG,
PAXBP1, PBRM1, PCF11, PCM1, PCMTD1, PDCD10, PDS5A, PELI1, PHF14, PHF20L1, PHIP, PICALM, PIK3C2A, PIKFYVE, PLAG1, PLP1, PNISR, POLA1, PPID, PPIG, PPIL4, PPP1CB, PPP1R12A, PPP4R2, PPP4R3A,
PPP4R3B, PPWD1, PRH1, PRIM1, PRP4K, PRPF38B, PRPF39, PRPSAP2, PSIP1, PSMC6, PTBP2, PTBP3, PTPN2, PTPN4, RAB5A, RALGAPA1, RAP1A, RAP2C, RASA1, RB1CC1, RBM12B, RBM25, RBM26, RBM27, RBM39,
RBMS1, RC3H1, RCOR3, RFX3, RGPD1, RHOB, RIF1, RNF13, RNF138, RNF146, RNF2, ROCK1, RPGRIP1L, RPL36A-HNRNPH2, RPS6KA3, RRM2B, RSBN1, RSBN1L, RSF1, RSRC2, SACM1L, SBNO1, SCAI, SCFD1, SCOC,
SEC62, SECISBP2L, SELENOT, SENP6, SEPTIN7, SERINC1, SH3BGRL, SHCBP1, SHOC2, SLF1, SLK, SLMAP, SLTM, SMC1A, SMC2, SMC3, SMC4, SMC5, SMC6, SP3, SP4, SPOPL, SREK1, SRP54, SRPK2,
SRSF10, SRSF11, SRSF5, SRSF7, STAG1, STAG2, STRN3, SUCO, SUMO1, SUZ12, SYNCRIP, TANK, TASOR, TBC1D12, TBC1D15, TBC1D8B, TBK1, TCEA1, TENT4B, TEX30, TFDP2, THOC1, THOC2, TIA1, TM9SF3,
TMTC3, TMX3, TNPO1, TNRC6A, TOP1, TOP2B, TOPORS, TRA2A, TRA2B, TRIM23, TRIM33, TRPC1, TRPM7, TRPS1, TTC14, TUG1, TUT4, TXLNG, U2SURP, UBA3, UBE2B, UBE2V2, UBE2W, UBE3A, UPRT,
USP15, USP25, USP32, USP34, USP9X, VAMP7, VBP1, VCPIP1, VPS35, VPS54, WASHC4, WWP1, XIAP, XRN1, YES1, YME1L1, YOD1, YTHDC2, YTHDF3, ZBED6, ZBTB10, ZBTB26, ZBTB33, ZBTB35, ZBTB41,
ZBTB6, ZC3H11A, ZC3H12C, ZC3H15, ZDHHC17, ZDHHC21, ZEB2, ZFAND6, ZFP62, ZFR, ZHX1, ZNF148, ZNF281, ZNF606, ZNF638, ZNF644, ZNF800, ZRANB1, ZRANB2, ZSWIM6

Targets supported by RNA-Seq, qCLASH (2):
- HELLS (helicase, lymphoid specific)
- HSP90AA1 (heat shock protein 90 alpha family class A member 1)

Targets supported by Western Blot (1):
- HOXA10 (homeobox A10)

Targets supported by qCLASH (22):
TXNIP, VAT1L, MYOF, ENTPD7, CTAGE4, GSTP1, ZFP36L1, ANP32B, ACACA, CALR, TMEM256-PLSCR3, SUMO2, GABARAPL1, LMBR1L, RPL19, GTF2F1, CTR9, API5, HMGN2, FOSL2, GUCY1B1, DYNLT1
